Gene list: PMC8766486-42003 2021 2990 MOESM3 ESM.xlsx-ST18-Supplementary Data 18 Gene Burden For Deletions By Subtype ST18
Species: Homo sapiens
Database: Enrichr library Rummagene transcription factors
Study: PMC8766486
Set type: gene sets mined from supplementary tables of open-access papers
Resource: https://rummagene.com/

Genes (615):
AASS, ABCA1, ABCC1, ABCC6, ABCC9, ACOX3, ACP6, ACSM2A, ACSM2B, ACYP2, ADAMTS17, ADAMTS18, ADGRE1, ADGRV1, AGAP1, AGBL1, AGBL4, AGMO, AGR3, AKR1B1, AKR1B10, AKR1B15, ALDH1A2, ALDH1L1, ALG1,
ALG1L2, ALPG, ALPI, ALPP, ANGPT2, ANKRD34A, ANKRD35, ANKS1B, ANO3, ANTXRL, ANXA11, AOC1, APOBEC1, APOBEC3B, APOBEC3D, APOBEC3F, APOBEC3G, APOBEC3H, APOL1, APOL2, APOL3, APOL4, AR, ARHGAP10, ARHGAP11A,
ARHGAP8, ARHGEF38, ARPP19, ARRB1, ASB3, ASCL3, ASTN2, ATAD3A, ATAD3B, ATAD3C, ATG4C, ATG7, ATM, ATP2C2, ATP8B3, AUTS2, B4GALNT2, BARD1, BBOX1, BCL9, BCO1, BMERB1, BPI, BPIFA3, BPNT2,
BRCA1, BRCA2, BTBD9, BTN2A1, BTN2A2, BTN2A3P, BUB1, C1QTNF9, C1QTNF9B, CABS1, CAMKMT, CAPZB, CATSPER2, CBR3, CCDC170, CCDC171, CCDC178, CCDC38, CCDC91, CD160, CD33, CD36, CDC42, CDH13, CDH18,
CDH19, CDIN1, CDKAL1, CDR2, CDRT4, CEACAM1, CEACAM18, CEACAM5, CEACAM6, CEACAM7, CELA2A, CELA2B, CEP20, CEP89, CERS3, CHEK2, CHRNB3, CHST5, CHST6, CKMT1A, CKMT1B, CLCA4, CLCNKA, CLCNKB, CLEC3A,
CMSS1, CNBD1, CNTLN, CNTN4, CNTN6, COL28A1, COL4A2, COMMD1, COMMD10, COMT, CPPED1, CRISPLD2, CRMP1, CRPPA, CRYL1, CSH1, CSH2, CSHL1, CSMD1, CSMD3, CTH, CTNS, CTSB, CTSE, CYFIP1,
CYLC2, CYP2B6, CYP2C18, CYP2C19, CYP2C9, DCLRE1C, DEFB103A, DEFB103B, DEFB106A, DEFB106B, DEFB107A, DEFB107B, DEFB4A, DEFB4B, DGCR6, DGCR6L, DGKB, DIAPH3, DLC1, DLG2, DMD, DOCK4, DPP6, DPY19L2, DPY19L2P1,
DPY19L2P2, DPYD, DSEL, DTX2, DYNC2H1, EDA2R, EEF2K, EEF2KMT, EFCAB3, EFCAB6, EHD3, ELOA, EML6, ERC1, ERI1, EVC, EXOC4, F2RL2, FAM170A, FAM86B1, FAM86B2, FANCM, FARS2, FDFT1, FER1L6,
FGGY, FHIT, FIBIN, FILIP1L, FLG2, FLYWCH1, FMN1, FMO5, FOCAD, FOXB1, FSHR, GAB2, GAB4, GALC, GCNT2, GH1, GH2, GJA5, GJA8, GLDC, GLIS3, GPC5, GPHRA, GPHRB, GPR75-ASB3,
GPRIN2, GRAMD1C, GRID2, GRIP1, GRM7, GSTA1, GSTA2, GSTA3, GSTA5, GYPA, GYPB, GYPE, H1-1, H2BC5, HBB, HBD, HBE1, HBG1, HBG2, HDHD5, HEXB, HRG, HS3ST3B1, IGSF6, IL33,
IL33R, IL4R, IMMP2L, IMP4, INSL3, IQCC, IQGAP2, IRGM, ITGA10, JRKL, KCNE3, KCNG4, KDM4C, KIAA0825, KLHDC4, KLHL1, KRT6A, KRT6B, KRT6C, LARGE1, LILRA1, LILRA2, LILRA3, LILRA4, LILRA6,
LILRB1, LILRB2, LILRB5, LINGO2, LIPC, LIPI, LIX1L, LMNTD1, LPP, LRGUK, LRRC4C, LRRC69, LYRM4, MACROD2, MAD1L1, MAGI1, MALL, MALRD1, MARF1, MBD5, MBL2, MCPH1, MCTP2, MEAK7, MEIG1,
MERTK, METTL9, MFHAS1, MFSD1, MGAT4C, MGST1, MIPEP, MMD2, MMP25, MMRN1, MORN1, MOSMO, MPHOSPH6, MPV17L, MROH2A, MSH2, MSMB, MSR1, MTG2, MTHFD2L, MTMR3, MTUS1, MUC15, MYH11, MYH13,
MYO5A, MYOM2, MZT2A, MZT2B, NBAS, NCKAP5, NDE1, NECAB2, NEGR1, NEIL2, NEK10, NELL1, NIPA1, NIPA2, NLRP2, NLRP5, NLRP7, NPFFR2, NPHP1, NPL, NPY4R, NPY4R2, NQO1, NREP, NRXN1,
NTAN1, NUDCD1, NUDT17, NUDT7, NXN, OCM, OCM2, OR1A1, OR1A2, OR2A12, OR2A14, OR2A2, OR2A25, OR2A5, OR2AG1, OR2AG2, OR2F1, OR2F2, OR4A47, OR4A4P, OR4C5, OR51E1, OR51F2, OR51S1, OR51T1,
OR52I1, OR52I2, OR52M1, OR52R1, OR5P2, OR5P3, OR6B1, OR6C1, OR7G3, OTOA, OTOGL, P2RX7, PABPC4L, PALB2, PAMR1, PAPOLB, PARVG, PCDH15, PCDHGA8, PCDHGB2, PCDHGB4, PDE4D, PDPR, PDXDC1, PDXDC2P,
PDZD9, PDZK1, PDZK1P1, PEX11B, PFKP, PIAS3, PIBF1, PLA2G6, PLEKHB2, PLEKHH2, PLGRKT, PMP22, PMS2, POLR3C, POLR3E, POLR3GL, PRAG1, PRB1, PRB2, PRB3, PRB4, PREPL, PRH1, PRH2, PRKAB2,
PRKN, PRODH, PROKR2, PRR32, PSG1, PSG3, PSG4, PSG6, PSG7, PSG8, PSG9, PTCHD3, PTGER3, PTGIS, PTPN18, PTPRD, PTPRT, PUDP, PUM3, PXYLP1, RABGAP1L, RAD51B, RAD51C, RAD52, RADIL,
RARRES1, RBFOX1, RBFOX3, RDH16, RERGL, RLN1, RLN2, RMDN2, RNF115, RNF216, RNLS, RP1L1, RPH3AL, RPS9, RRN3, RRN3P2, SCEL, SDK1, SDR42E2, SEC14L5, SELP, SEMA3D, SEMA6D, SERINC5, SETMAR,
SFTPA1, SFTPA2, SGCG, SGCZ, SH2D4A, SHPK, SIGLEC6, SLAMF9, SLC22A2, SLC23A2, SLC25A24, SLC28A1, SLC2A5, SLC38A8, SLC3A1, SLCO1A2, SLCO1B1, SLCO1B3, SLCO1B7, SLFN11, SLFN12, SLFN12L, SLFN13, SMPD4, SMR3A,
SMR3B, SMYD3, SNRPN, SNTG2, SNURF, SNX29, SNX29P2, SP140, SP140L, SPAG11A, SPAG11B, SPAG16, SPATA13, SPATA6L, SPINK5, SPINT4, STAT3, STK32B, STPG2, SUGCT, SULT2A1, SUMF1, SUPT3H, SYT15, SYT15B,
SYTL2, TAFA2, TANGO2, TARM1, TBC1D22A, TBC1D5, TBXAS1, TEKT3, TEKT5, TEX101, THADA, THSD7B, TM4SF5, TMEM231, TMEM232, TNFRSF19, TRANK1, TRAP1, TRIM32, TRIM68, TRIML1, TRIML2, TRPM1, TRPV3, TTC39B,
TTC6, TUBA3C, TUBA3D, TUBGCP5, TULP2, TUSC3, TVP23B, TVP23C, TVP23C-CDRT4, TXNIP, UGT1A10, UGT1A3, UGT1A4, UGT1A5, UGT1A6, UGT1A7, UGT1A8, UGT1A9, UGT2A1, UGT2A2, UGT2B10, UGT2B11, UGT2B15, UGT2B17, UGT2B28,
UGT2B4, UGT2B7, ULK4, UNC13C, UPK3B, UQCRC2, USH2A, USHBP1, VAT1L, VMA22, VPS13B, VPS53, VWA1, VWA3A, VWDE, WDPCP, WDR41, WDR59, WDR72, WDR93, WFDC1, WFDC3, WSCD1, WWOX, ZFP37,
ZFP42, ZNF136, ZNF160, ZNF286A, ZNF286B, ZNF347, ZNF429, ZNF486, ZNF506, ZNF665, ZNF679, ZNF722, ZNF735, ZNF804B, ZNF880
